Organism: Candida albicans SC5314
Source: Gene Ontology annotations
Aspect: molecular function
Evidence codes: IBA biological aspect of ancestor

Genes annotated directly (1):
- SAC1 (phosphatidylinositol-3-phosphatase): enables, IBA

GO term: phosphatidylinositol-4-phosphate phosphatase activity
Catalysis of the reaction: a 1,2-diacyl-sn-glycero-3-phospho-(1D-myo-inositol 4-phosphate) + H2O = a 1,2-diacyl-sn-glycero-3-phospho-(1D-myo-inositol) + phosphate.
Identifier: GO:0043812
Synonyms: phosphatidylinositol 4-phosphate phosphatase activity
Parent terms: is a phosphatidylinositol phosphate 4-phosphatase activity; is a phosphatidylinositol monophosphate phosphatase activity
